ERG
Homo sapiens, Enrichr library Transcription Factor PPIs

Set type: proteins that physically interact with the named protein or belong to its complex

Genes (41):
- ACTB (actin beta)
- APP (amyloid beta precursor protein)
- AR (androgen receptor)
- ATP5F1A (ATP synthase F1 subunit alpha)
- CAD (carbamoyl-phosphate synthetase 2, aspartate transcarbamylase, and dihydroorotase)
- DDX3X (DEAD-box helicase 3 X-linked)
- DDX5 (DEAD-box helicase 5)
- DNAJA1 (DnaJ heat shock protein family (Hsp40) member A1)
- DNAJA4 (DnaJ heat shock protein family (Hsp40) member A4)
- EIF2S1 (eukaryotic translation initiation factor 2 subunit alpha)
- ETS2 (ETS proto-oncogene 2, transcription factor)
- ETV1 (ETS variant transcription factor 1)
- FLI1 (Fli-1 proto-oncogene, ETS transcription factor)
- HNRNPA2B1 (heterogeneous nuclear ribonucleoprotein A2/B1)
- HNRNPM (heterogeneous nuclear ribonucleoprotein M)
- HNRNPU (heterogeneous nuclear ribonucleoprotein U)
- HSPA1B (heat shock protein family A (Hsp70) member 1B)
- HSPA4 (heat shock protein family A (Hsp70) member 4)
- HSPA8 (heat shock protein family A (Hsp70) member 8)
- JUN (Jun proto-oncogene, AP-1 transcription factor subunit)
- LMO2 (LIM domain only 2)
- NEDD4 (NEDD4 E3 ubiquitin protein ligase)
- NME1 (NME/NM23 nucleoside diphosphate kinase 1)
- PARP1 (poly(ADP-ribose) polymerase 1)
- PCBP1 (poly(rC) binding protein 1)
- PRKDC (protein kinase, DNA-activated, catalytic subunit)
- PRPF8 (pre-mRNA processing factor 8)
- RPL7A (ribosomal protein L7a)
- RPLP0 (ribosomal protein lateral stalk subunit P0)
- RPS18 (ribosomal protein S18)
- SETDB1 (SET domain bifurcated histone lysine methyltransferase 1)
- SOX2 (SRY-box transcription factor 2)
- SPI1 (Spi-1 proto-oncogene)
- SPTAN1 (spectrin alpha, non-erythrocytic 1)
- TPM1 (tropomyosin 1)
- TRIM21 (tripartite motif containing 21)
- TUBB (tubulin beta class I)
- UBC (ubiquitin C)
- XRCC4 (X-ray repair cross complementing 4)
- XRCC5 (X-ray repair cross complementing 5)
- XRCC6 (X-ray repair cross complementing 6)
